Ostreococcus tauri: curated Gene Ontology annotations
Source: UniProt-GOA
Evidence codes: IDA direct assay; ISS sequence or structural similarity

isocitrate dehydrogenase (NAD+) activity (molecular function, GO:0004449)
- IDH (Isocitrate dehydrogenase (NAD(+)), mitochondrial): enables, IDA PMID:25724193

magnesium ion binding (molecular function, GO:0000287)
- IDH: enables, IDA PMID:25724193

methionine adenosyltransferase activity (molecular function, GO:0004478)
- METK (S-adenosylmethionine synthase): enables, ISS

peptidyl-proline dioxygenase activity (molecular function, GO:0031543)
- Ogd (Prolyl 3,4-dihydroxylase OGFOD1): enables, IDA PMID:24550462

protein homodimerization activity (molecular function, GO:0042803)
- IDH: enables, IDA PMID:25724193

NAD+ metabolic process (biological process, GO:0019674)
- IDH: involved in, IDA PMID:25724193

isocitrate metabolic process (biological process, GO:0006102)
- IDH: involved in, IDA PMID:25724193

peptidyl-proline di-hydroxylation (biological process, GO:0018188)
- Ogd: involved in, IDA PMID:24550462

mitochondrial matrix (cellular component, GO:0005759)
- EFTS (Elongation factor Ts, mitochondrial): located in, ISS
